E2f4 (E2F transcription factor 4) (part 2 of 4)
Mus musculus, UniBind robust binding sites

Method: ChIP-seq peaks with a well-placed motif match, within 1000 bases of a transcription start site; from most of the collection's experiments

Genes with a site, most supported first, continued:
Usp16, Cct8, B130034C11Rik, Tiam1, Paxbp1, 4931406G06Rik, Tmem50b, Donson, Gm10785, Dop1b, Dyrk1a, Dynlt1a, Qki, Psmb1, Lnpep, Zfp213, Hcfc1r1, Thoc6, Tnfrsf12a, Flywch1, Gm16275, Pdpk1, E4f1, Pkd1, Clcn7,
Tsr3, Gnptg, Metrn, Rab40c, Gm16278, Pigq, Axin1, Fkbp5, Pknox1, ENSMUSG00000093323, Hsf2bp, Brd4, Gm26549, Zfp763, Vars1, Msh5, Ddx39b, Gm22589, Cchcr1, Tcf19, Cdc5l, B230354K17Rik, Hsp90ab1, Vegfa, Gtpbp2,
Abcc10, Sgo1, Mydgf, Clpp, Slc25a23, Fer, A930002H24Rik, Pja2, Ppp4r1, Ralbp1, ENSMUSG00000117335, Lbh, Strn, Cebpz, Ndufaf7, Srbd1, Calm2, Arhgap12, Mir1893, Gm28529, Rock1, Zfp521, Rprd1a, Tpgs2, AW554918,
Sap130, Wdr33, Bin1, ENSMUSG00000097413, Stard4, Nrep, Gm10549, Apc, Gm10548, Srp19, Ctnna1, Pura, Ankhd1, Fchsd1, Gnpda1, Lars1, Ythdc2, Tnfaip8, Slc12a2, Mir378a, Nedd4l, Malt1, Pmaip1, Tubb6, Seh1l,
Gm26910, Tcf4, Poli, Mbd2, Smad4, Dym, Smad7, Gm20544, Adnp2, Ctdp1, Nfatc1, Cyb5a, Timm21, Fbxo15, Mrpl21, Ighmbp2, Ndufv1, Kdm2a, Top6bl, Rbm4, Rbm14, Gm21992, B4gat1, Gm50388, Pacs1,
Sart1, ENSMUSG00000117959, Cfl1, Sipa1, Tm7sf2, ENSMUSG00000079467, Fkbp2, Stip1, Mark2, Spindoc, ENSMUSG00000099923, Nxf1, Snora57, 1810009A15Rik, Mir5136, Gm49416, Ganab, Fads2, Ddb1, Tkfc, Tmem109, Patl1, Osbp, Cep78, C130060C02Rik,
Vps13a, ENSMUSG00000046388, Carnmt1, Klf9, Apba1, Pabir1, Zng1, Brd10, Gm50373, Pcgf5, Pdlim1, Aldh18a1, Gm27042, Tctn3, Entpd1, Zfp518a, Mir8092, Pgam1, Zfyve27, R3hcc1l, Cutc, Cox15, Chuk, Cwf19l1, Btrc,
ENSMUSG00000114673, Pprc1, Actr1a, Pcgf6, ENSMUSG00000092966, Itprip, Add3, Atrnl1, Eif3a, Nmt2, Cdnf, Msantd7, Hspa14, Vim, Arl5b, Nsun6, ENSMUSG00000086340, Mir7655, Commd3, Pnpla7, Mrpl41, Paxx, Edf1, Rabl6, Camsap1,
Nacc2, Inpp5e, Sec16a, 0610009E02Rik, Notch1, Surf4, Stkld1, Tsc1, Ak8, Spaca9, Setx, Cercam, Tbc1d13, Dolpp1, Tor1b, Abl1, Ptges2, Slc25a25, Eeig1, Dpm2, Ralgps1, Zbtb43, Pbx3, Mapkap1, Lhx2,
Psmb7, Nr6a1, Ly75, Cers6, Ppig, Cdca7, Sp3os, Scrn3, Cirsr, Mtx2, Rbm45, Zc3h15, Zdhhc5, Slc43a3, Fnbp4, Kbtbd4, Ndufs3, Cry2, Prdm11, Hsd17b12, Gm10800, Prr5l, Caprin1, Slc12a6, ENSMUSG00000096764,
Katnbl1, Fmn1, Dph6, Gm13972, Fsip1, Eif2ak4, Chst14, Rpusd2, Chac1, Gm28042, ENSMUSG00000087458, Jmjd7, Ehd4, Haus2, Lrrc57, Ppip5k1, Pdia3, Catsper2, Myef2, Dtwd1, Fam227b, Blvra, Stard7, ENSMUSG00000103957, Mertk,
Zc3h8, Snrpb, Vps16, Pced1a, Mrps26, 4930473A02Rik, Slc4a11, Spef1, Cdc25b, Mkks, Slx4ip, Gm56450, Jag1, Dstn, Rrbp1, Sec23b, Kiz, Pygb, Nanp, Rbck1, 6820408C15Rik, Zcchc3, Id1, Ttll9, Xkr7,
Zfp341, ENSMUSG00000097602, Raly, Ahcy, ENSMUSG00000109877, Gdf5, Rbm39, Cnbd2, Scand1, Ndrg3, Rpn2, Mroh8, Ctnnbl1, Ralgapb, Serinc3, 0610039K10Rik, Ywhab, Sdc4, Ncoa5, Sulf2, Ddx27, Snai1, Pard6b, Rtf2, LOC118568483,
Rbm38, Mir124a-3, ENSMUSG00000098051, Pex2, Snx16, Rbis, Ca13, Mtfr1, ENSMUSG00000048106, Hltf, Fndc3b, Sec62, ENSMUSG00000097786, Ttc14, Atp11b, Anxa5, 1810062G17Rik, Mir7009, Pgrmc2, ENSMUSG00000103843, Rab33b, Gm38160, Maml3, 4931440P22Rik, Rsrc1,
Gfm1, Fnip2, 4930589L23Rik, Trim2, ENSMUSG00000074513, Prcc, Mrpl24, Arhgef2, ENSMUSG00000093390, Msto1, Ash1l, Dap3, Dpm3, Pygo2, Ube2q1, 4632404H12Rik, Atp8b2, Ltap1, Ubap2l, Gm53012, Ilf2, Them4, Cgn, Ensa, Prpf3,
Gm26594, Polr3gl, Rbm8a, 6330549D23Rik, Pias3, Chd1l, Gm43075, Prkab2, Phgdh, Sike1, Dclre1b, Ap4b1, Gm43064, Magi3, St7l, Capza1, Wdr77, Atp5pb, Gm42890, Ahcyl1, Gstm1, Atxn7l2, Dph5, A930005H10Rik, Slc35a3,
Alg14, Cnn3, Gm42928, Gm42929, Abcd3, Arln, 4933405D12Rik, Mettl14, Ap1ar, Gm43653, Pitx2, Cisd2, Ube2d3, 4930539J05Rik, Trmt10a, Mttp, Selenof, Hs2st1, Bcl10, Fubp1, Dnajb4, Rabggtb, ENSMUSG00000065463, Gm43400, Plag1,
Chchd7, Asph, ENSMUSG00000092724, Virma, Otud6b, Tmem64, Wwp1, Usp45, Rngtt, Gm11934, Aco1, Ndufb6, Dnaja1, Mir207, Nfx1, Ubap1, Pigo, Atosb, ENSMUSG00000096974, Tln1, Creb3, Glipr2, Gne, Dcaf10, Tbc1d2,
Tgfbr1, Stx17, Nipsnap3b, Rad23b, Ctnnal1, Lpar1, Slc31a2, Nfib, Ttc39b, Dock7, Mier1, Dhcr24, Lrrc42, Ift25, Cc2d1b, Gm12743, Rnf11, Faf1, Prdx1, Urod, ENSMUSG00000094405, Eri3, Med8, Szt2, Slc2a1,
Foxj3, Frg2f1, Foxo6, Rlf, Mycbp, Gnl2, Dnali1, Stk40, Thrap3, Adprs, Psmb2, Zmym4, Zcchc17, Snrnp40, Taf12, Snora16a, Snhg12, ENSMUSG00000105911, Stx12, Gm13033, Slc9a1, Mir5122, Tent5b, Arid1a, Man1c1,
Clic4, Srrm1, Pithd1, ENSMUSG00000059291, Zfp46, Hp1bp3, Camk2n1, Akr7a5, Slc66a1, Ubr4, Rcc2, Crocc, Fbxo42, Spen, Efhd2, Gm29367, Tmem201, Park7, Zbtb48, Kcnab2, Nphp4, Pank4, Faap20, Mrpl20, Noc2l,
Crot, ENSMUSG00000099209, Gm37153, Sema3e, Rsbn1l, A630072M18Rik, Orc5, 6030443J06Rik, 5031425E22Rik, Rint1, Tomm7, Rheb, Rbm33, Hadha, Hadhb, Cad, Ppm1g, Fosl2, Ywhah, Ctbp1, Fgfr3, Poln, Haus3, Rnf4, Ablim2,
Grpel1, 2210406O10Rik, Tbc1d14, Mrfap1, Wfs1, Zbtb49, Lyar, Bod1l, Lap3, Lcorl, Anapc4, Fam114a1, Mir574, N4bp2, Rasl11b, Fip1l1, Rest, Polr2b, Noa1, Cox18, Gm9958, Ankrd17, ENSMUSG00000089809, Sec31a, Nudt9,
Gm43545, Ccdc18, Tmed5, Pigg, Gm43081, A430073D23Rik, Ddx51, Noc4l, Gltp, Mlec, Taok3, Pebp1, Drc10, Tpcn1, Pheta1, ENSMUSG00000104719, Vps29, Rad9b, Fam216a, Gpn3, Rnf34, Kdm2b, AI480526, 4932422M17Rik, Kctd7,
Castor2, Gm15627, Gtf2ird2, Eif4h, Limk1, Bcl7b, Nsun5, Por, Tmem120a, Ywhag, Polr2j, Lrwd1, Alkbh4, Vgf, Mospd3, ENSMUSG00000105408, Cops6, Cnpy4, Taf6, Sun1, Snx8, Brat1, Trrap, Ptcd1, Cpsf4,
Cdk8, Uspl1, Mm2pr, N4bp2l2, Ing3, Wasl, Tnpo3, Tmem209, Ssmem1, Chchd3, Creb3l2, Trim24, Hoxa4, Plekha8, Rnf103, Kdm3a, Gcfc2, Paip2b, Cct7, Pradc1, Snrpg, Pcbp1, 1600020E01Rik, Eefsec, ENSMUSG00000107561,
Lrig1, Shq1, Ppp4r2, Sumf1, Raf1, ENSMUSG00000107994, Cand2, Csgalnact2, Erc1, Phc1, Phb2, Emg1, Mlf2, Tigar, Parp11, Smim10l1, Etv6, Fam234b, Wbp11, BC049715, Strap, Kras, Gm15706, Tfpt, Prpf31,
Ppp6r1, Gm44878, Rpl28, Zfp524, Fiz1, Gm44973, Rasl2-9, Gm36371, ENSMUSG00000098657, Zfp110, Bicra, Inafm1, Ccdc9, Ppp5c, Six5, Fbxo46, Fosb, Ercc2, Clptm1, Zfp111, Zfp428, Xrcc1, Arhgef1, Zfp526, Bckdha,
Exosc5, Pld3, 2310022A10Rik, Akt2, Zfp607b, Rps16, ENSMUSG00000077711, Dpf1, Zfp382, Alkbh6, Kmt2b, Mir3569, Usf2, ENSMUSG00000097750, Lsm14a, ENSMUSG00000086184, ENSMUSG00000108732, Zfp507, E130304I02Rik, Uri1, Plekhf1, 2610021A01Rik, Zfp819, Ptov1, Ap2a1,
Trpm4, Nucb1, Dbp, Sphk2, Rpl18, Sergef, Saal1, Uevld, Zdhhc13, Nav2, Prmt3, Nipa2, ENSMUSG00000087178, Atp10a, Ube3a, Mphosph10, Mcee, Nsmce3, Selenos, Gm45081, Rgma, Arpin, Idh2, Cib1, Gdpgp1,
Ttll13, Unc45a, Sec11a, Whamm, Ramac, Fzd4, Picalm, 2310010J17Rik, Ccdc83, Crebzf, Clns1a, Rsf1os2, Thap12, ENSMUSG00000086477, Uvrag, Gm45185, Rab6a, Mrpl48, Arhgef17, Pgap2, Nup98, Trim68, Rpl27a, Rnf141, Parva,
Tead1, ENSMUSG00000085945, Far1, Cyp2r1, Pik3c2a, ENSMUSG00000108461, Smg1, 4930583K01Rik, Knop1, Iqck, Mettl9, ENSMUSG00000053358, Ndufab1, Tnrc6a, Sbk1, Gm45141, Atxn2l, Ppp4c, Kctd13, Zfp553, Stx4a, Kat8, Rusf1, Bag3, Tacc2,
Bnip3, Stk32c, Lrrc27, Gm45328, Pgghg, Ptdss2, Rassf7, Mir210, Phrf1, Tmem80, Deaf1, Mrpl23, Cdkn1c, Nap1l4, Cars1, ENSMUSG00000086828, Ppfia1, Mcoln1, Pnpla6, Ccl25, Elavl1, Gm7461, Gm6410, Lig4, Abhd13,
Ankrd10, Mir7238, Arhgef7, Tubgcp3, 4931415C17Rik, Slc9d1, Dcun1d2, ENSMUSG00000107742, Erich1, ENSMUSG00000074461, Agpat5, Gm10060, Kat6a, Ank1, Golga7, Gm45412, Adam9, Tm2d2, Letm2, ENSMUSG00000043794, Plpp5, Ash2l, Thap1, Mak16, Pofut3,
Wrn, Purg, Tusc3, Acsl1, E030037K01Rik, Sh3rf1, Zfp869, Gm20422, Atp13a1, Ssbp4, Gm45546, Jund, ENSMUSG00000080058, Mpv17l2, Mast3, Mir7240, Use1, Abhd8, Gtpbp3, Jak3, Tpm4, Klf2, Sin3b, Large1, Nr3c2,
Smarca5, Elmod2, Adgrl1, Samd1, Gm50464, Rad23a, Calr, ENSMUSG00000087685, Rnaseh2a, Adcy7, Herpud1, Gm15890, Psme3ip1, Rspry1, Cklf, Phaf1, Tppp3, Slc7a6os, Prmt7, Utp4, Chtf8, Derpc, Wwp2, Txnl4b, Dhx38,
Zfp821, Cog4, Sf3b3, Znrf1, Adat1, Kars1, Terf2ip, Gan, Cmip, Cotl1, Zdhhc7, A130014A01Rik, Mthfsd, Trappc2l, Galns, Ankrd11, 2810013P06Rik, Pgbd5, Arv1, Ttc13, Fsaf1, Gnpat, Sipa1l2, Gm10717, Dcun1d5,
Mtmr2, Shfl, Carm1, Kank2, Swsap1, Septin7, Hyls1, Pate2, Oaf, Nectin1, Usp2, Pafah1b2, Dixdc1, Fdxacb1, Cfap68, Ireb2, Psma4, AY074887, Scaper, Gm7435, Rcn2, Hmg20a, Peak1, Snx33, Cox5a,
Hexa, Pkm, Kif23, Anp32a, Fem1b, Map2k1, Dennd4a, Usp3, Aph1c, Gm17098, Tpm1, Nedd4, Atosa, Myo5a, Gnb5, ENSMUSG00000111348, Mapk6, 4933433G15Rik, Elovl5, Cgas, Lca5, Cep162, Morf4l1, Dipk2a, Gk5,
Atp1b3, Pxylp1, Mrps22, Cep70, Gm38327, Armc8, Dbr1, Cdv3, Tmem115, Rassf1, Rhoa, Tcta, Lamb2, Wdr6, Prkar2a, Plxnb1, Clasp2, Gm2415, Gm16295, Xylb, Rpsa, Nktr, Higd1a, ENSMUSG00000111079, Exosc7,
Zdhhc3, Limd1, Usp11, Rpl39, Xiap, Elf4, ENSMUSG00000015290, Slc10a3, Ogt, Uprt, Pbdc1, Atrx, Hmgn5, Cenpi, Timm8a1, Acsl4, Alg13, Acot9, Mbtps2, Eif1ax, Bclaf3, Cdkl5, Ap1s2, Zrsr2, Piga,
Gemin8, Hccs, Gm15246, Mrpl15, Lypla1, Gm37988, Snhg6, Cops5, Arfgef1, Ube2w, Gm38342, Jph1, ENSMUSG00000102766, Smap1, Phf3, Kansl3, Lman2l, Cnnm4, Ankrd39, Actr1b, Unc50, Coa5, Eif5b, Txndc9, Rpl31,
Tbc1d8, Cnot11, Tgfbrap1, AI597479, Fhl2, Nck2, Tpp2, Col5a2, Slc39a10, Nabp1, Ccdc150, Pgap1, Coq10b, ENSMUSG00000103030, Plcl1, Satb2, Kctd18, Bzw1, Ndufb3, Hycc2, Cflar, Stradb, Trak2, Bmpr2, Wdr12,
Nbeal1, Cyp20a1, Creb1, Idh1, Pikfyve, Ikzf2, ENSMUSG00000094050, Tmem169, Pecr, Rpl37a, Arpc2, ENSMUSG00000093155, Rnf25, Stk36, Cdk5r2, Glb1l, Stk16, Gmppa, Obsl1, Inha, Stk11ip, Acsl3, Utp14b, Irs1, Rhbdd1,
Trip12, Fbxo36, Cab39, Nppc, Eif4e2, Gigyf2, LOC102637806, Gbx2, Cops8, Ube2f, Scly, Ilkap, Per2, Ift54, Twist2, Ndufa10, Cops9, Sned1, Stk25, Gm28536, Bok, Gin1, Ppip5k2, Relch, Pign,
Zcchc2, Gm7160, Kdsr, Tsn, Ralb, Gm27184, Tmem185b, Epb41l5, Steap3, Actr3, Slc35f5, Mgat5, Ubxn4, Cxcr4, Pfkfb2, Gm29427, Yod1, Fam72a, Slc41a1, Nucks1, Slc45a3, Gm29103, Nuak2, Tmcc2, Pik3c2b,
Snrpe, Tmem183a, Rabif, Syt2, Ppp1r12b, Ptpn7, Ptprv, Timm17a, Phlda3, Camsap2, Ddx59, 9230116N13Rik, Zfp281, Platr23, ENSMUSG00000097113, Nek7, Zbtb41, Swt1, Trmt1l, Rnf2, Rgl1, Arpc5, Lamc1, Gm9530, Xpr1,
Cep350, ENSMUSG00000102833, Soat1, Abl2, Cop1, Rc3h1, Pigc, Gm38304, Vamp4, Gorab, Slc19a2, Atp1b1, Mpc2, Dcaf6, Ildr2, Pogk, Nuf2, Olfml2b, Dusp12, Gm26620, Ppox, Usp21, Pfdn2, Nit1, Alyref2,
ENSMUSG00000091993, ENSMUSG00000094668, Dcaf8, Igsf9, Aim2, Fh1, 4930527J03Rik, Hnrnpu, Smyd3, Sde2, Ephx1, Srp9, Iars2, Gm37785, Kctd3, Ptpn14, Flvcr1, ENSMUSG00000097845, D730003I15Rik, Gm10516, Gm37055, Plxna2, A330023F24Rik, Gm16897, Cr1l,
ENSMUSG00000099208, Zbtb2, Rmnd1, Dcph1, Pcmt1, Tab2, Ust, Fbxo30, ENSMUSG00000097007, Utrn, B230208H11Rik, Stx11, Ltv1, ENSMUSG00000019865, Vta1, Cited2, Heca, Reps1, Tnfaip3, Pex7, Sgk1, Ptprk, Gm48159, Ncoa7, Tpd52l1,
Rnf217, Tspyl1, Frk, Rpf2, Foxo3, Ostm1, Mtres1, Crybg1, ENSMUSG00000075162, Atg5, Hace1, Ascc3, Vgll2, Dcbld1, Gopc, Gm47580, Nus1, Tbc1d32, Gja1, Dnajb12, Sgpl1, Pald1, Ppa1, Hk1, Hk1os,
Supv3l1, 4930507D05Rik, Ddx21, Gm47257, Ccar1, Slc25a16, Herc4, ENSMUSG00000045391, Sirt1, Reep3, Egr2, Ado, Bicc1, Ube2d1, Specc1l, Snrpd3, Gucd1, Cabin1, Mmp11, Chchd10, Zfp280b, Dip2a, Col6a2, Pttg1ip, Sumo3,
Gm49325, Ube2g2, Icosl, Gatd3a, Hacl2, Syde1, ENSMUSG00000112021, C2cd4c, Cdc34, Rnf126, Med16, ENSMUSG00000095023, Abca7, Polr2e, Sbno2, Stk11, Efna2, 2310011J03Rik, ENSMUSG00000089228, Rexo1, Adat3, Scamp4, Slc39a3, Thop1, Map2k2,
Apba3, Mrpl54, Pip5k1c, Mfsd12, Fzr1, Dohh, Nfic, 1500009L16Rik, Nuak1, Gm47962, Ric8b, Fhl4, Tmem263, Cry1, Abtb3, Rtcb, Arl1, Gm4925, Utp20, Slc25a3, Lta4h, Snrpf, 4933408J17Rik, Metap2, Fgd6,
Vezt, Gm49628, Socs2, 5730420D15Rik, Nudt4, Atp2b1, Ccdc59, Mettl25, Ppp1r12a, Pawr, Zdhhc17, Phlda1, Krr1, Thap2, Zfc3h1, Cnot2, Gm31593, Rab3ip, ENSMUSG00000112627, Cct2, Slc35e3, Rap1b, Hmga2, Msrb3, ENSMUSG00000086522,
Gns, Tbk1, Xpot, Kics2, Ctdsp2, Os9, B4galnt1, Lrp1, Nab2, Atp5f1b, Snord59a, ENSMUSG00000111947, Cs, Coq10a, Ankrd52, ENSMUSG00000088393, Smarcc2, Mir8105, Rps26, Rab5b, Ormdl2, Sarnp, Cd63, Neurod4, Smtn,
Slc35e4, Mtmr3, Zmat5, Uqcr10, Znrf3, Mrps24, Dbnl, Polm, Pold2, Ykt6, ENSMUSG00000086839, Purb, Tbrg4, Tns3, Ppp3r1, Lgalsl, Gm12037, Otx1, Commd1, Commd1b, ENSMUSG00000085665, Papolg, ENSMUSG00000084769, Ppp4r3b, Cfap36,
Eml6, Asb3, Erlec1, Bod1, Mpg, Nprl3, Fbxw11, Mat2b, Slu7, Clint1, Med7, Sgcd, Gfpt2, Rnf130, Mgat4b, Adamts2, ENSMUSG00000085564, Zfp354c, Phykpl, Rmnd5b, N4bp3, D930048N14Rik, Ube2b, Gm12204, Ppp2ca,
ENSMUSG00000093006, Skp1, 9530068E07Rik, Hspa4, Aff4, Septin8, Rapgef6, Mfap3, Fam114a2, Galnt10, Sap30l, 2010001A14Rik, Zfp692, Sh3bp5l, Gm12258, 2810021J22Rik, Rnf187, Mrpl55, 2610507I01Rik, Nt5m, Rasd1, Pemt, Rai1, 4930412M03Rik, Srebf1,
Tom1l2, Drc3, Llgl1, Flii, Mief2, Mir5100, Aldh3a2, B9d1, ENSMUSG00000060808, Prpsap2, Ulk2, Adora2b, Pmp22, Cox10, ENSMUSG00000087497, Hs3st3a1, Tmem220, Adprm, Sco1, Usp43, ENSMUSG00000055134, Slc25a35, Rangrf, Borcs6, ENSMUSG00000072809,
Per1, Atp1b2, Fxr2, Eif4a1, Chrnb1, Nlgn2, Tmem256, 2810408A11Rik, Neurl4, Slc25a11, Rnf167, Derl2, Mis12, Ube2g1, Ankfy1, Zzef1, Cyb5d2, Pafah1b1, Mettl16, Mnt, 1700016P03Rik, Dph1, Rilp, Slc43a2, Crk,
Blmh, Nsrp1, Mir423, Ssh2, Abhd15, Taok1, Phf12, Dhrs13, Dhrs13os, Mir144, ENSMUSG00000070065, ENSMUSG00000104813, Traf4, Nek8, Mir7653, Bltp2, Lyrm9, Nf1, Mir193a, Crlf3, Rhot1, 5730455P16Rik, Zfp207, Cct6b, Zfp830,
Rffl, Rad51d, Nle1, Slfn8, Slfn3, Taf15, Ddx52, Tada2a, Ggnbp2, Myo19, Pigw, Appbp2, Appbp2os, Ints2, Tubd1, Rps6kb1, Cltc, Trim37, Gm11491, Supt4a, Utp18, Mbtd1, Rsad1, Acsf2, Lrrc59,
Xylt2, Gm11542, ENSMUSG00000089404, Samd14, Pdk2, Nxph3, ENSMUSG00000085578, 4833417C18Rik, Snf8, Hoxb3os, Cdk5rap3, D030028A08Rik, Gm11532, Mrpl10, Lrrc46, Arhgap23, Epop, ENSMUSG00000085586, ENSMUSG00000093004, Pcgf2, Cdk12, Pgap3, Erbb2, Ormdl3, Thra,
Nr1d1, Msl1, Gm12359, Casc3, Rara, Smarce1, P3h4, Nt5c3b, Acly, Odad4, Dnajc7, Nkiras2, Kcnh4, Stat5a, Cavin1, Atp6v0a1, Naglu, Becn1, Psme3, Rnd2, Etv4, Slc25a39, Ccdc43, Dcakd, Nmt1,
Arhgap27, Mapt, Cdc27, Myl4, Mrc2, Kcnh6, Limd2, ENSMUSG00000075480, Strada, Ddx42, Ccdc47, Ern1, 1810010H24Rik, Nol11, Psmd12, Axin2, Gna13, Gm11696, Arsg, Slc16a6, ENSMUSG00000087259, Cog1, Gprc5c, Mif4gd, Tmem94,
Caskin2, Tsen54, Recql5, Sap30bp, Trim47, Srp68, Rnf157, Snhg16, Snord1c, Jmjd6, Mettl23, Mgat5b, Sec14l1, Syngr2, Gm20708, Cbx8, Cbx4, Sgsh, Slc26a11, Endov, A930037H05Rik, Rptor, Baiap2, Gm11767, Tepsin,
Ndufaf8, Hgs, Arl16, Mcrip1, Arhgdia, ENSMUSG00000102881, Pycr1, Cenpx, Lrrc45, Ccdc57, Qtgal, Dnajc27, Pfn4, Fam228b, Sf3b6, Ubxn2a, Ldah, Rhob, Sdc1, ENSMUSG00000096940, Laptm4a, Ddx1, Nbas, Trib2, ENSMUSG00000097580,
Ntsr2, Slc66a3, Nol10, ENSMUSG00000114024, Gm49326, ENSMUSG00000113570, Gm48667, Cpsf3, ENSMUSG00000062352, Grhl1, Id2, Sox11, Rps7, Rnaseh1, Pxdn, Tmem18, Sypl1, 4933406C10Rik, Polr1f, Snx13, Bzw2, Ankmy2, Immp2l, G2e3, Scfd1,
ENSMUSG00000064489, Cfl2, ENSMUSG00000113209, Psma6, Sec23a, Gemin2, Pnn, Mia2, Fbxo33, Gm527, Klhl28, Togaram1, Mgat2, Rpl36al, Klhdc1, L2hgdh, Dmac2l, Trim9, ENSMUSG00000112945, Frmd6, ENSMUSG00000113900, Actr10, Arid4a, Gpr135, Dhrs7,
Ppm1a, Six1, Hif1a, Rhoj, Zbtb25, Atp6v1d, Eif2s1, Pigh, Rdh11, Dpf3, Rbm25, Psen1, Riox1, Gm26571, Mideas, Ptgr2, Zfp410, Gm47484, Entpd5, Bbof1, Abcd4, Dlst, Tmed10, Gm47819, Fos,
Jdp2, Gm47863, Ift43, Gpatch2l, Cipc, Ism2, Sptlc2, Adck1, Gm5655, Sel1l, Ttc8, Foxn3, Nrde2, Gm10433, Gm48296, Calm1, Ccdc88c, Cpsf2, Ndufb1, Otub2, Gsc, ENSMUSG00000114826, Atg2b, Gskip, Ppp2r5c,
Gm19605, Gm26912, Tecpr2, Cinp, Gm48405, Rcor1, Cdc42bpb, Mark3, 2810029C07Rik, Trmt61a, Coa8, Bag5, Ppp1r13b, Kif26a, Inf2, ENSMUSG00000103898, Brf1, 9230104M06Rik, Crip2, 2810429I04Rik, Gdi2, Tasor2, Klf6, Wdr37, Gm48374,
Psma2, Mrpl32, AW209491, Gli3, Cdk13, Stard3nl, Gm42683, Prss16, Gm11292, ENSMUSG00000104750, H3c7, H4c3, H1f2, H3c1, Sox4, Cdkal1, Mboat1, Uqcrfs1, Gmds, ENSMUSG00000113965, Psmg4, Pxdc1, Gm15908, Fars2, Lyrm4,
Ssr1, Gcnt2, Pak1ip1, A730081D07Rik, Tmem170b, Tbc1d7, Sirt5, Mcur1, Gm33195, Jarid2, Atxn1, Kif13a, Tpmt, Kdm1b, Ptpdc1, Fam120a, Ninj1, Ippk, Fbxw17, Secisbp2, Nfil3, Ror2, Gm48623, Faf2, Uimc1,
Lman2, Ddx41, ENSMUSG00000114633, Fam193b, Ddx46, Pcbd2, Naa35, Isca1, ENSMUSG00000089875, Gas1, Gm48488, ENSMUSG00000102282, Slc35d2, Cdc14b, 1810034E14Rik, Slc71a2, Zfp369, Ptdss1, Mterf3, Srd5a1, Nsun2, Lpcat1, Clptm1l, Tppp, Gm15912,
Sdha, Ccdc127, Gm46430, Ell2, ENSMUSG00000114125, Rhobtb3, Arrdc3, 9330111N05Rik, Gm4211, Lysmd3, Ccnh, Serinc5, Scamp1, Ap3b1, Gm9776, Hmgcr, Hexb, Btf3, Gm9828, Fcho2, Kdg4, Pik3r1, Dimt1, Zswim6, Ercc8,
Ndufaf2, Arl15, Itga1, Gm49395, 4833420G17Rik, Hmgcs1, Zbtb35, Rpp14, Kctd6, Cfap20dc, 4930455B14Rik, Atxn7, Psmd6, Top2b, Nr1d2, Pofut4, Ndst2, Samd8, Vdac2, Polr3a, Gm26660, Ppif, Slmap, Rft1, Stimate,
Uqcc5, Nt5dc2, Eaf1, Mettl6, Hacl1, Btd, Gm49387, Mapk8, Gm17110, Wapl, ENSMUSG00000115007, Ccser2, Ghitm, Psmc6, Styx, Fermt2, Cnih1, Gm48933, Mapk1ip1l, ENSMUSG00000114977, Fbxo34, Tmem260, Osgep, Apex1, Tox4,
Rab2b, Mettl3, Lrp10, ENSMUSG00000115767, Prmt5, Ajuba, Acin1, Homez, Thtpa, Pck2, Rnf31, Psme2, Dhrs1, Nop9, Nynrin, Parp4, Eef1akmt1, 1700039M10Rik, Lats2, Gm49361, Mipep, Mipepos, Trim13, Gm37820, Wdfy2,
Mir8098, Fam167a, Elp3, Ccdc25, Trim35, 1700001G11Rik, Bnip3l, Ppp2r2a, ENSMUSG00000114621, R3hcc1, Tnfrsf10b, Sorbs3, Gm49417, Reep4, Nudt18, Xpo7, Fndc3a, Rcbtb2, Itm2b, Lrch1, Slc25a30, Tsc22d1, Kbtbd7, Tdrd3, Pcdh9,
Tbc1d4, Spry2, Mir17hg, Gpc6, Dzip1, Dnajc3, Stk24, Tm9sf2, ENSMUSG00000085615, Oxct1, ENSMUSG00000087221, Prkaa1, Dab2, Osmr, Wdr70, Dnajc21, Brix1, Rad1, Rai14, 4930556M19Rik, Npr3, Zfr, Basp1, Myo10, Fbxl7,
Otulin, Otulinl, Dap, Marchf6, Cmbl, Cct5, Atpsckmt, Sdc2, Mtdh, Kcns2, Stk3, Polr2k, Rnf19a, Ywhaz, Rrm2b, ENSMUSG00000115249, Ubr5, Gm49312, Oxr1, ENSMUSG00000097232, Ebag9, Eif3h, Med30, Ext1, Ntaq1,
Tmem65, Mtss1, Asap1, Phf20l1, Ndrg1, ENSMUSG00000091412, Ago2, Ptp4a3, Arc, Them6, Zfp41, ENSMUSG00000099034, Mafa, Eef1d, Tigd5, Pycr3, Zfp707, ENSMUSG00000116120, Puf60, Mroh1, Fbxl6, Slc52a2, Cpsf1, Arhgap39, Zfp7,
Gm49527, Rpl8, Zfp647, Foxred2, Gm36738, Cdc42ep1, Lgals1, Nol12, Eif3l, Micall1, Polr2f, 1700088E04Rik, Pla2g6, Maff, Tmem184b, Ddx17, Cby1, Fam227a, Dnal4, Mief1, Rps19bp1, Adsl, Ep300, ENSMUSG00000080527, ENSMUSG00000103520,
Zc3h7b, Tob2, Gm49476, Polr3h, Pmm1, Ccdc134, Poldip3, Rnu12, Cyb5r3, Gm49463, ENSMUSG00000075511, Ttll1, Prr5, Phf21b, Ppara, Gtse1, ENSMUSG00000089680, Brd1, Zbed4, Hdac10, Mapk12, Dennd6b, Sco2, Mapk8ip2, Twf1,
Slc38a2, Gm38144, Rpap3, Ccnt1, ENSMUSG00000091050, Ddx23, Rnd1, Drc2, Prkag1, Mcrs1, 1700120C14Rik, Prpf40b, Nckap5l, Smarcd1, Cox14, Lima1, Gm49494, Tfcp2, Pou6f1, Gm49492, Slc4a8, Atg101, Eif4b, Spryd3, Slc61a1,
Hoxc13, Itga5, Anks3, Dnaaf8, Rogdi, Glyr1, Ubn1, Nagpa, Alg1, Dexi, Socs1, Snn, ENSMUSG00000076258, Zc3h7a, Gspt1, Mir1945, Parn, Bfar, Pphln1-ps1, Rrn3, Mpv17l, Pdxdc1, Mir484, Yars2, Dnm1l,
Ppil2, Snap29, Pi4ka, Lztr1, Dgcr8, Hira, Mrpl40, Yeats2, Map6d1, ENSMUSG00000116913, Parl, Abcc5, Psmd2, Eif4g1, Clcn2, Chrd, Thpo, Ephb3, Magef1, Gm49607, Etv5, Eif4a2, Gm37419, Bcl6, A230028O05Rik,
Cldn1, Il1rap, Mb21d2, Hes1, Lsg1, Xxylt1, Acap2, Dlg1, Ncbp2, Ncbp2as2, Ubxn7, Pcyt1a, Rubcn, Fyttd1, Iqcg, Rpl35a, Osbpl11, Heg1, Hacd2, ENSMUSG00000116840, Sec22a, Hspbap1, Kpna1, ENSMUSG00000086324, Fam162a,
Mix23, Iqcb1, Cox17, ENSMUSG00000095464, Adprh, ENSMUSG00000097576, Timmdc1, Arhgap31, Igsf11, Atg3, Slc35a5, Ift57, Cd47, Alcam, Cep97, Zbtb11, ENSMUSG00000102101, Tfg, Nit2, ENSMUSG00000097876, Tbc1d23, Arl6, 4930547E14Rik, Nsun3, Arl13b,
Zfp654, Cggbp1, Chmp2b, Gbe1, Robo1, Nrip1, Usp25, Mrpl39, Gabpa, Atp5pf, App, Rwdd2b, Hunk, Eva1c, Cfap298, ENSMUSG00000116607, A930006K02Rik, Gm49626, Gm49625, Itsn1, Cryzl1, Mrps6, Slc5a3, Gm49711, Rcan1,
Runx1, ENSMUSG00000116927, Prdm15, C2cd2, B230307C23Rik, ENSMUSG00000097874, ENSMUSG00000023795, Arid1b, Ezr, ENSMUSG00000023809, Mpc1, Acat2, Wtap, Smoc2, Wdr27, 1600012H06Rik, Tbp, Ppp2r1a, Gm49761, Zfp160, Gm50433, Zfp229, Gm53023, Srrm2, Amdhd2,
Mlst8, Tsc2, Nthl1, Noxo1, Gfer, Tbl3, Ndufb10, Telo2, Unkl, Ube2i, Lmf1, Antkmt, Stub1, Rhot2, Capn15, 1700022N22Rik, Luc7l, Ergic1, Atp6v0e, Crebrf, Cuta, Itpr3, Hmga1, Gm49774, Srpk1,
Tbc1d22b, Tmem217, Tmem217b, Gm28052, Cmtr1, Mdga1, Gm50455, Rrp1b, Akap8, Wiz, Kifc1, Slc39a7, Rxrb, Gm20427, Rnf5, Dxo, Whr1, Csnk2b, Gpank1, Nrm, ENSMUSG00000106106, Enpp4, Runx2, ENSMUSG00000073394, Spats1,
Aars2, F630040K05Rik, Mrps18a, Mir6976, Mrpl2, Klc4, Cul7, Ppp2r5d, Ubr2, Trerf1, Taf8, Ccnd3, Gm20517, Bysl, Med20, Tfeb, Foxp4, Kif6, Tbc1d5, Kat2b, Ubxn6, Dpp9, Fem1a, Plin3, Ptprs,
Rpl36, Ndufa11, Vmac, Dus3l, Alkbh7, Tnfsf9, Gm11110, Nudt12, Fbxl17, Twsg1, Ndufv2, Mtcl1, Gm49937, Rab12, ENSMUSG00000073374, Akain1, ENSMUSG00000096988, Tgif1, Gm9320, Myl12b, Myl12a, Gm49909, Lpin2, Ypel5, Lclat1,
Ehd3, Dpy30, Fam98a, Fez2, Cebpzos, Prkd3, Qpct, Atl2, Sos1, Map4k3, ENSMUSG00000054957, Eml4, Cox7a2l, Thada, Plekhh2, Lrpprc, Prepl, Camkmt, Rhoq, Mcfd2, Ttc7, 4833418N02Rik, Bambi, Map3k8, 4833419F23Rik,
Gm50096, Svil, Zeb1, ENSMUSG00000063087, ENSMUSG00000103138, Mkx, ENSMUSG00000117356, Mpp7, Ccny, Esco1, Mib1, Cables1, Mir1901, ENSMUSG00000097440, Npc1, Cdh2, B4galt6, Rnf138, Zfp397, Zfp35, Zfp24, Galnt1, Slc39a6, Elp2, Pik3c3,
Polr2d, Gm26533, Sft2d3, Map3k2, Epb41l4aos, Gm23639, Fam13b, Fam53c, Egr1, Hspa9, Sil1, Gm50149, Snhg4, Paip2, Gm50163, Spata24, Gm50318, Ube2d2a, ENSMUSG00000100320, Hbegf, Slc35a4, Apbb3, Cd14, Wdr55, Pcdhgc3,
Dele1, 1700086O06Rik, Nr3c1, Yipf5, Rbm27, Gm4013, Tcerg1, Trim36, ENSMUSG00000103616, Pggt1b, Tmed7, Eif1a, Commd10, ENSMUSG00000117588, Dtwd2, Gm16283, Lox, Ppic, Csnk1g3, Gramd2b, C330018D20Rik, Dctn4, Rbm22, Synpo, ENSMUSG00000093026,
Pcyox1l, Piezo2, Fech, Lman1, Mppe1, Impa2, Afg3l2, Ptpn2, Ldlrad4, Rab27b, Me2, Cxxc1, Rpl17, Gm23301, Snord58b, Ctif, Smad2, Ier3ip1, ENSMUSG00000117732, Hdhd2, Pias2, Naa12, Txnl4a, Atp9b, Zfp516,
Ptgr3, Cndp2, Socs6, Tmx3, Gm45871, Ppp6r3, 1810055G02Rik, Gm36608, Kmt5b, ENSMUSG00000024869, Gm16312, Nudt8, 4833408A19Rik, Rad9a, Gm30082, Lrfn4, Rbm4b, Brms1, Cnih2, Drap1, AI837181, Ccdc85b, Efemp2, Mus81, ENSMUSG00000117966,
Ap5b1, Rela, Ehbp1l1, Gm16538, Znrd2, Gm50387, ENSMUSG00000043488, Neat1, ENSMUSG00000098986, Frmd8, Syvn1, Mrpl49, Fau, Znhit2, Snx15, Arl2, Atg2a, Ehd1, Gm14963, Rasgrp2, Plcb3, Nudt22, Trpt1, Zfta, Rtn3,
Taf6l, Polr2g, Ubxn1, B3gat3, Asrgl1, ENSMUSG00000024658, Fth1, Rab3il1, Fads3, Sdhaf2, Cpsf7, Tmem216, Tmem138, Cyb561a3, Vps37c, Mrpl16, Psat1, Gnaq, Zfand5, Cemip2, Ptar1, Tjp2, Pgm5, Kank1, Plpp6,
Spata6l, Rcl1, Sgms1, Sgms1os1, Atad1, Pten, Gm47735, Btaf1, Marchf5, Cpeb3, Hhex, Gm38345, Exoc6, Myof, Fra10ac1, Ccnj, Tm9sf3, Lcor, Arhgap19, Frat2, Mms19, Ubtd1, Pi4k2a, Avpi1, Entpd7,
Erlin1, Scd1, Mrpl43, Twnk, Oga, Armh3, 4930505N22Rik, Ldb1, Nfkb2, Cuedc2, Sufu, Arl3, Sfxn2, Cnnm2, Nt5c2, Taf5, Neurl1a, Xpnpep1, Dusp5, Gm50394, Shoc2, Bbip1, Zdhhc6, Vti1a, Ccdc186,
Afap1l2, Ablim1, ENSMUSG00000043623, Fam204a, Cacul1, ENSMUSG00000092655, Nanos1, Csf2ra, Fam171a1, Fam107b, Sec61a2, ENSMUSG00000085818, Upf2, Usp6nl, ENSMUSG00000118578, Taf3, ENSMUSG00000103570, Atp5f1c, Kin, Gm37975, Rbm17, Itga8, Stam, Stamos, Arhgap21,
Gm13375, Gm13377, Enkur, Thnsl1, Nelfb, Tprn, Ubac1, Tmem250, Gpsm1, Agpat2, Snhg7os, Surf6, Med22, Rpl7a, Gm23969, Vav2, Wdr5, Col5a1, ENSMUSG00000085766, Olfm1, Mrps2, Gtf3c5, Gfi1b, Med27, Rapgef1,
Trub2, Sptan1, Zdhhc12, Zer1, Spout1, Kyat1, Lrrc8a, ENSMUSG00000100747, Miga2, Tor1a, Fnbp1, Ncs1, Ass1, Fubp3, Plpp7, Uck1, Ciz1, Bbln, Naif1, St6galnac6, Cdk9, Mir2861, Mir3960, Stxbp1, Garnl3,
Angptl2, Hspa5, Rabepk, Fbxw2, Gm13448, Rab14, Stom, Dab2ip, Rabgap1, Strbp, Golga1, Qtman, Epc2, Rnd3, Arl5a, A430018G15Rik, Fmnl2, ENSMUSG00000084938, 4930555B11Rik, Pkp4, Ccdc148, Tanc1, Marchf7, Psmd14, Cobll1,
ENSMUSG00000086881, Ssb, Mettl5, ENSMUSG00000085735, Ubr3, Gorasp2, Gm26558, Dync1i2, Metap1d, Map3k20, Sp3, Atp5mc3, Hoxd8, Agps, Prkra, Cwc22, Itprid2, Dnajc10, Nckap1, Itgav, Clp1, ENSMUSG00000097187, Slc43a1, Mtch2, Psmc3
